Organism: Homo sapiens
Source: MSigDB 2026.2.Hs, BioCarta pathways

Members (16):
- BCL2 (BCL2 apoptosis regulator)
- CREBBP (CREB binding lysine acetyltransferase)
- EP300 (EP300 lysine acetyltransferase)
- FYN (FYN proto-oncogene, Src family tyrosine kinase)
- IL7 (interleukin 7)
- IL7R (interleukin 7 receptor)
- JAK1 (Janus kinase 1)
- JAK3 (Janus kinase 3)
- LCK (LCK proto-oncogene, Src family tyrosine kinase)
- NMI (N-myc and STAT interactor)
- PIK3CA (phosphatidylinositol-4,5-bisphosphate 3-kinase catalytic subunit alpha)
- PIK3CG (phosphatidylinositol-4,5-bisphosphate 3-kinase catalytic subunit gamma)
- PIK3R1 (phosphoinositide-3-kinase regulatory subunit 1)
- PTK2B (protein tyrosine kinase 2 beta)
- STAT5A (signal transducer and activator of transcription 5A)
- STAT5B (signal transducer and activator of transcription 5B)

Gene set: BIOCARTA_IL7_PATHWAY
IL-7 Signal Transduction. IL-7 is a key cytokine in the immune system, essential for normal development of B cells and T cells. Mice with the IL-7 receptor deleted lack B and T cells. Some humans with SCID (severe combined immunodeficiency disease) also have mutation of their IL-7 receptor gene leading to an absence of T cells and greatly impaired B cell production. The IL-7 receptor includes two polypeptides, a gamma chain and an alpha chain. The alpha-chain is unique to the IL-7 receptor while several other cytokines use the same gamma receptor chain as IL-7, including IL-2, IL-4, IL-9, IL-15 and IL-21. Binding of IL-7 to the alpha chain leads to dimerization of the alpha and gamma chains. JAK3 associated with the gamma chain tyrosine phosphorylates the alpha chain after dimerization. The importance of JAK3 in IL-7 signaling is supported by the similarity of the immune defects in JAK3 knockout mice and IL-7 knockout mice. The phosphorylated alpha chain serves as the site for recruiting other signaling molecules to the complex to be phosphorylated and activated, including STAT5, src kinases, PI3 kinase, Pyk2 and Bcl2 proteins. Some targets of IL-7 signaling contribute to cellular survival, including Bcl2 and Pyk2. Other targets contribute to cellular proliferation, including PI3 kinase, src family kinases (lck and fyn) and STAT5. The transcription factor STAT5 contributes to activation of multiple different downstream genes in B and T cells and may contribute to VDJ recombination through alteration of chromatin structure. The cell survival and cell proliferation signals induced by IL-7 combine to induce normal B and T cell development.
